Organism: Saccharomyces cerevisiae S288C
Source: Alliance of Genome Resources disease annotations
Evidence codes: IEA electronic annotation

Associated genes (1):
- PMT4 (dolichyl-phosphate-mannose-protein mannosyltransferase): implicated via orthology, IEA based on POMT1 (Hsa)

Disease: autosomal recessive limb-girdle muscular dystrophy type 2K
An autosomal recessive limb-girdle muscular dystrophy that has material basis in homozygous or compound heterozygous mutation in the gene encoding protein O-mannosyltransferase (POMT1).
Identifier: DOID:0110297
Synonyms: autosomal recessive limb-girdle muscular dystrophy 11; LGMD2K; LGMDR11; limb-girdle muscular dystrophy-dystroglycanopathy, type C1; limb-girdle muscular dystrophy-intellectual disability syndrome; limb-girdle muscular dystrophy, type 2K
Parent terms: is a autosomal recessive limb-girdle muscular dystrophy
